# Chronic inflammatory disorder

Organism: Homo sapiens
Source: Enrichr library DisGeNET
Set type: genes associated with a disease
Resource: https://www.disgenet.org

Genes (48):
IL33, IL13, CELIAC2, ATF7IP, PLG, NOD2, IL1B, CCN1, CXCR2, CRP, IL17D, FN1, HIF1A, CD44, RIPK1, TLR3, TNF, NOS2, CXCL1, COPD, TLR9, IL1RN, IL22, IL23R, HLA-DRB1,
IL32, NFKB1, CARD14, AQP4, PTPN6, IL17A, CCNA2, MTR, IBD6, CCR7, IL6, PTPN22, IL17F, SELE, TP53, PPP3CA, TLR4, IBD5, TRAF6, ETS2, CCR6, NLRP3, TREX1
